# conjunctivochalasis

Organism: Rattus norvegicus
Source: Alliance of Genome Resources disease annotations
Evidence codes: IEA electronic annotation

A conjunctival disease characterized by the presence of excess folds of the conjunctiva located between the globe of the eye and the eye-lid margin.

Associated genes (3):
- Gstp1 (glutathione S-transferase pi 1): marker via orthology, IEA based on GSTP1 (Hsa)
- Mmp3 (matrix metallopeptidase 3): marker via orthology, IEA based on MMP3 (Hsa)
- Mmp9 (matrix metallopeptidase 9): marker via orthology, IEA based on MMP9 (Hsa)

Identifier: DOID:4250
Parent terms: is a conjunctival disease
